Organism: Drosophila melanogaster
Source: TFLink, small- and large-scale evidence

Targets (284):
babo, Mtl, CG31808-RC, scb, CG5004, TRAM, bowl, Gapdh2, Fer2LCH, msi-RB, ph-p, mRpS2, RluA-1, Nelf-E, CG3740, CG14688-RB, tai, l(2)k01209, CG7183, CG10898, Rdh1, Rtnl1, Shc, Rgl, Pi3K21B,
Sqor, CG1888, gw, Sesn, RapGAP1, ACSL1, Fkbp14, shep, cu, spri, CG5541, Pax, prage, mRpL23, Cyp6u1, brwl, Glyp, CalpB, Ufsp1, Mkk4, Asator, CG5611, Snx21, Dad1, Hem,
CG13101, PIG-G, stumps, jigr1, Pdrg1, CG1142, CG13085, cnn, piwi, Gmd, CG10467-RA, eEF1gamma, CG12253, Lon, CG17294, Arp53D, mRpS10, wrd, CG34038, E(z), CG17544, mRpL41, l(3)neo38, Toll-7, Ama,
SLIRP2, SNF4Agamma, Tsp5D, dnc, NFAT, CBP, Mgstl, Eip93F, CaMKII, Tom7, Fer1HCH-RB, ver, Phyhd1, salr, GstT4, Ent2, Dpit47, CG3168, CG4914, CG11247, CG10077, Keap1, CHES-1-like-RA, px, UbcE2H,
CG4497, RhoGEF64C, Tsp42Er-RA, MFS10, nej, CG8036, E(spl)m3-HLH, CG8419, jp, mrj, Rtnl1-RD, CG8079, fray, CG9948, Trmt6, Drat, Mon1, CG42353, CG13384-RF, Kmn2, CG1275, chn, Golgin245, CG12929-RA, P5CDh1,
Fer1HCH, PNPase, msi, CG13921-RC, Trp1-RB, Sirt7, CG33523-RD, PP2A-B'-RK, CG9586, CG13016, CG42354, 140up, gce-RA, Tsp42Eq, for, Mad, RpL23, CG32982, Dus2, Dsp1, ThrRS, CG12316, Trp1, CG16700, CG1635,
CG11357, eIF2Bbeta, Patsas, HmgZ, l(2)gd1, NiPp1, Rme-8-RA, CG8034, Gprk2, Art3, CG7148, CG34417, Reps, moody, CG4496, CG9216, CG33523, CG17349, Brf, PPO3, CG7943, Rme-8, Fbxl4, CG12814, Polr2H,
IleRS, CG17834, Nopp140, CHES-1-like-RB, Bulli, CG9921, Pal1, InR, Polr2B, CG8229, CG13933, CHMP2B, Golgin97, CG3961, CG4338, Sk2, nemy, CG1792, sick, CG6805, Wnt6, CG12935, Fur1, CG13531, CG5910,
Hmgs, CG13390, CG9890, CG2698, loco, Atg17, Xe7, Ucp4A, CG12929-RB, brk, RpL32, CG42550-RA, CG33199, PIG-F, CG14796-RA, PolD2, Oscillin, CG32243, NK7.1, chif, Syn, sds22, Ifrd1, Alp12, CG8142,
px-RC, CIA30, Mgstl-RA, Ugalt, Mur2B, Sox102F, Tina-1, RpL14, CG34038-RB, Elp5, Gcn5, Pax-RF, CG13384, hfw, CG13921, CG10147, C1GalTA, CG18549, CG4991, CG2747, Dyro, CG8814, CG13018, loj, Atf3,
Tcs5, PP2A-B'-RC, Tsp42Er, mars, Dbct, pdgy, Tsp42El, Sod2, Ptpmeg2, tai-RA, Adck1, CG12929, CG7120, Vps33B, CG10467, CG15172, CHES-1-like, Fhos, Taf2, out, CG34007, gce, CG1602, ninaG, bark,
CG15211, Eogt, RpL31, aph-1, SLC5A11, larp, CG13390-RA, sdk, Cp190

Transcription factor: bsh (brain-specific homeobox)
